Organism: Homo sapiens
Source: Harmonizome dataset GeneRIF Biological Term Annotations
Set type: biological term
Association: gene-biological term associations from literature-supported statements describing functions of genes
Measurement: association by literature curation

Genes (97):
- ABCA1 (ATP binding cassette subfamily A member 1)
- ACE (angiotensin I converting enzyme)
- ADCY10 (adenylate cyclase 10)
- ADIPOQ (adiponectin, C1Q and collagen domain containing)
- ALB (albumin)
- ALOX15 (arachidonate 15-lipoxygenase)
- APOA2 (apolipoprotein A2)
- APOB (apolipoprotein B)
- APOH (apolipoprotein H)
- AURKA (aurora kinase A)
- AXIN2 (axin 2)
- BCAS3 (BCAS3 microtubule associated cell migration factor)
- BCL6 (BCL6 transcription repressor)
- BDNF (brain derived neurotrophic factor)
- BGLAP (bone gamma-carboxyglutamate protein)
- CALML5 (calmodulin like 5)
- CCL2 (C-C motif chemokine ligand 2)
- CDKN1B (cyclin dependent kinase inhibitor 1B)
- CLCN7 (Cl-/H+ antiporter 7)
- COMT (catechol-O-methyltransferase)
- CSF2 (colony stimulating factor 2)
- CYP17A1 (cytochrome P450 family 17 subfamily A member 1)
- CYP19A1 (cytochrome P450 family 19 subfamily A member 1)
- CYP1A1 (cytochrome P450 family 1 subfamily A member 1)
- CYP1A2 (cytochrome P450 family 1 subfamily A member 2)
- CYP1B1 (cytochrome P450 family 1 subfamily B member 1)
- CYP27B1 (cytochrome P450 family 27 subfamily B member 1)
- CYP2C19 (cytochrome P450 family 2 subfamily C member 19)
- CYP3A4 (cytochrome P450 family 3 subfamily A member 4)
- EGFR (epidermal growth factor receptor)
- ESR1 (estrogen receptor 1)
- ESR2 (estrogen receptor 2)
- ESRRA (estrogen related receptor alpha)
- ESRRG (estrogen related receptor gamma)
- F7 (coagulation factor VII)
- FABP2 (fatty acid binding protein 2)
- FOXP3 (forkhead box P3)
- GC (GC vitamin D binding protein)
- GH1 (growth hormone 1)
- GHRL (ghrelin and obestatin prepropeptide)
- HBA1 (hemoglobin subunit alpha 1)
- HP (haptoglobin)
- HSD11B1 (hydroxysteroid 11-beta dehydrogenase 1)
- HTR2A (5-hydroxytryptamine receptor 2A)
- IGF1 (insulin like growth factor 1)
- IGF1R (insulin like growth factor 1 receptor)
- IGFBP3 (insulin like growth factor binding protein 3)
- IL20 (interleukin 20)
- IL6 (interleukin 6)
- ITPA (inosine triphosphatase)
- KRAS (KRas proto-oncogene, GTPase)
- KRT5 (keratin 5)
- LDLR (low density lipoprotein receptor)
- LEP (leptin)
- LEPQTL1 (Leptin, serum levels of)
- LEPR (leptin receptor)
- LPL (lipoprotein lipase)
- LRP5 (LDL receptor related protein 5)
- LTA (lymphotoxin alpha)
- MDM2 (MDM2 proto-oncogene)
- MMP2 (matrix metallopeptidase 2)
- MMP9 (matrix metallopeptidase 9)
- MT-CYB (mitochondrially encoded cytochrome b)
- MTA1 (metastasis associated 1)
- MTHFD1 (methylenetetrahydrofolate dehydrogenase, cyclohydrolase and formyltetrahydrofolate synthetase 1)
- MTHFR (methylenetetrahydrofolate reductase)
- MTTP (microsomal triglyceride transfer protein)
- MUC16 (mucin 16, cell surface associated)
- MX1 (MX dynamin like GTPase 1)
- NCOA3 (nuclear receptor coactivator 3)
- OGG1 (8-oxoguanine DNA glycosylase)
- PAX2 (paired box 2)
- PGR (progesterone receptor)
- PON1 (paraoxonase 1)
- PTEN (phosphatase and tensin homolog)
- PTGS2 (prostaglandin-endoperoxide synthase 2)
- PYY (peptide YY)
- RTN4 (reticulon 4)
- SERPINA12 (serpin family A member 12)
- SERPINE1 (serpin family E member 1)
- SHBG (sex hormone binding globulin)
- SMUG1 (single-strand-selective monofunctional uracil-DNA glycosylase 1)
- SOD2 (superoxide dismutase 2)
- SOST (sclerostin)
- SRA1 (steroid receptor RNA activator 1)
- STAT1 (signal transducer and activator of transcription 1)
- TGFB1 (transforming growth factor beta 1)
- TGFBR2 (transforming growth factor beta receptor 2)
- TNFRSF10A (TNF receptor superfamily member 10a)
- TNFRSF11B (TNF receptor superfamily member 11b)
- TNFSF11 (TNF superfamily member 11)
- TP53 (tumor protein p53)
- TRIM29 (tripartite motif containing 29)
- USF1 (upstream transcription factor 1)
- VDR (vitamin D receptor)
- VEGFA (vascular endothelial growth factor A)
- WFDC2 (WAP four-disulfide core domain 2)

Gene list: premenopausal
